Organism: Homo sapiens
Source: miEAA, miRPathDB GO Biological process mature

microRNAs (13):
hsa-miR-1231, hsa-miR-125b-5p, hsa-miR-138-5p, hsa-miR-146a-5p, hsa-miR-26a-5p, hsa-miR-26b-5p, hsa-miR-29a-3p, hsa-miR-29b-3p, hsa-miR-29c-5p, hsa-miR-34a-5p, hsa-miR-369-5p, hsa-miR-574-3p, hsa-miR-96-5p

microRNA set: response to vitamin
